hydroxymethyl-, formyl- and related transferase activity
Escherichia coli K-12, Gene Ontology annotations

Catalysis of the transfer of a hydroxymethyl- or formyl group from one compound (donor) to another (acceptor).

Identifier: GO:0016742
Parent terms: is a transferase activity, transferring one-carbon groups
Child terms with annotated genes: 3-methyl-2-oxobutanoate hydroxymethyltransferase activity (1); aminomethyltransferase activity (1); glycine hydroxymethyltransferase activity (1); methionyl-tRNA formyltransferase activity (1); phosphoribosylaminoimidazolecarboxamide formyltransferase activity (1); phosphoribosylglycinamide formyltransferase activity (2); UDP-4-amino-4-deoxy-L-arabinose formyltransferase activity (1)
Aspect: molecular function
Evidence codes: IEA electronic annotation

Genes annotated directly (2):
- purT (phosphoribosylglycinamide formyltransferase 2): enables, IEA
- arnA (fused UDP-4-amino-4-deoxy-L-arabinose formyltransferase/UDP-glucuronate dehydrogenase): enables, IEA

Further genes annotated to more specific terms (6):
- fmt (10-formyltetrahydrofolate:L-methionyl-tRNA(fMet) N-formyltransferase)
- gcvT (aminomethyltransferase)
- glyA (serine hydroxymethyltransferase)
- panB (3-methyl-2-oxobutanoate hydroxymethyltransferase)
- purH (bifunctional AICAR transformylase/IMP cyclohydrolase)
- purN (phosphoribosylglycinamide formyltransferase 1)
